GO term: positive regulation of mitotic nuclear envelope disassembly
Species: Rattus norvegicus
Database: Gene Ontology annotations
Description: Any process that activates or increases the frequency, rate or extent of mitotic nuclear envelope disassembly.
Identifier: GO:1905559
Synonyms: positive regulation of mitotic nuclear envelope breakdown; positive regulation of mitotic nuclear envelope catabolism; positive regulation of mitotic nuclear envelope degradation; up regulation of mitotic nuclear envelope breakdown; up regulation of mitotic nuclear envelope catabolism; up regulation of mitotic nuclear envelope degradation
Parent terms: is a positive regulation of cellular component organization; is a positive regulation of cell cycle process; is a regulation of mitotic nuclear envelope disassembly
Regulates: positively regulates mitotic nuclear membrane disassembly
Aspect: biological process
Evidence codes: ISO sequence orthology

Genes annotated directly (1):
- Plk1 (polo-like kinase 1): involved in, ISO
